microRNA set: stabilization of membrane potential (GO:0030322)
Species: Mus musculus
Database: miEAA, GO Annotations indirect mature

microRNAs (53):
- mmu-miR-466c-3p
- mmu-miR-150-5p
- mmu-miR-669e-5p
- mmu-miR-185-5p
- mmu-miR-222-3p
- mmu-miR-760-5p
- mmu-miR-1195
- mmu-miR-297a-5p
- mmu-miR-466p-3p
- mmu-miR-10a-5p
- mmu-miR-338-3p
- mmu-miR-26a-5p
- mmu-miR-3074-1-3p
- mmu-miR-3473a
- mmu-miR-431-5p
- mmu-miR-1983
- mmu-miR-149-5p
- mmu-miR-1199-5p
- mmu-miR-882
- mmu-miR-3089-5p
- mmu-miR-706
- mmu-miR-1928
- mmu-miR-362-5p
- mmu-miR-376c-3p
- mmu-miR-455-3p
- mmu-miR-339-5p
- mmu-miR-10b-5p
- mmu-miR-5135
- mmu-miR-466b-3p
- mmu-miR-24-3p
- mmu-miR-137-3p
- mmu-miR-298-5p
- mmu-miR-340-5p
- mmu-miR-221-3p
- mmu-miR-709
- mmu-miR-684
- mmu-miR-21a-5p
- mmu-miR-532-3p
- mmu-miR-665-3p
- mmu-miR-804
- mmu-miR-883a-3p
- mmu-miR-181a-5p
- mmu-miR-1943-5p
- mmu-miR-361-5p
- mmu-miR-1894-5p
- mmu-miR-5127
- mmu-miR-590-5p
- mmu-miR-126a-5p
- mmu-miR-331-5p
- mmu-miR-324-5p
- mmu-miR-412-3p
- mmu-miR-140-5p
- mmu-miR-883b-3p
